distal arthrogryposis type 2B3
Xenopus tropicalis, Alliance of Genome Resources disease annotations

A distal arthrogryposis type 2B that has material basis in heterozygous mutation in the MYH3 gene on chromosome 17p13.1.

Identifier: DOID:0111602
Synonyms: DA2B3; distal arthrogryposis type 2B3 (Sheldon-Hall)
Parent terms: is a autosomal dominant disease; is a distal arthrogryposis type 2B
Evidence codes: IEA electronic annotation

Associated genes (16):
- LOC100485637 (myosin-7): implicated via orthology, IEA based on Mhc (Dme)
- LOC100493121 (myosin-4): implicated via orthology, IEA based on Mhc (Dme)
- LOC100495065 (myosin-3): implicated via orthology, IEA based on MYH3 (Hsa), Mhc (Dme)
- LOC100495212 (myosin-4-like): implicated via orthology, IEA based on Mhc (Dme)
- LOC100495802 (myosin-4-like): implicated via orthology, IEA based on Mhc (Dme)
- LOC100495968 (myosin-4): implicated via orthology, IEA based on Mhc (Dme)
- LOC101730386 (myosin-4-like): implicated via orthology, IEA based on Mhc (Dme)
- myh13 (myosin, heavy chain 13, skeletal muscle): implicated via orthology, IEA based on Mhc (Dme)
- myh15 (myosin heavy chain 15): implicated via orthology, IEA based on Mhc (Dme)
- myh2 (myosin, heavy chain 2, skeletal muscle, adult): implicated via orthology, IEA based on Mhc (Dme)
- myh3 (myosin, heavy chain 3, skeletal muscle, embryonic): implicated via orthology, IEA based on Mhc (Dme)
- myh4 (myosin, heavy chain 4, skeletal muscle): implicated via orthology, IEA based on Mhc (Dme)
- myh4l (myosin heavy chain 4 like): implicated via orthology, IEA based on Mhc (Dme)
- myh7b (myosin, heavy chain 7B, cardiac muscle, beta): implicated via orthology, IEA based on Mhc (Dme)
- myh7l (myosin, heavy chain 7, cardiac muscle, beta): implicated via orthology, IEA based on Mhc (Dme)
- myh8 (myosin, heavy chain 8, skeletal muscle, perinatal): implicated via orthology, IEA based on Mhc (Dme)
